Phenotype: Attenuation of retinal blood vessels
Species: Homo sapiens
Database: Human Phenotype Ontology gene annotations
Description: Narrowing of the retinal blood vessels, both arterioles and venules.
Identifier: HP:0007843
Synonyms: Narrowing of blood vessels in back of eye
Parent terms: is a Abnormal retinal vascular morphology

Genes with this phenotype in their diseases (159):
- SLC6A6: hypotaurinemic retinal degeneration and cardiomyopathy (OMIM:145350, 2/2)
- PRCD: Retinitis pigmentosa (ORPHA:791, frequent); retinitis pigmentosa 36 (OMIM:610599)
- BBS2: Retinitis pigmentosa (ORPHA:791, frequent)
- TUB: Retinitis pigmentosa (ORPHA:791, frequent); retinal dystrophy and obesity (OMIM:616188, 1/1)
- CDHR1: Retinitis pigmentosa (ORPHA:791, frequent); Cone rod dystrophy (ORPHA:1872, frequent); cone-rod dystrophy 15 (OMIM:613660)
- IMPDH1 (inosine monophosphate dehydrogenase 1): Retinitis pigmentosa (ORPHA:791, frequent); retinitis pigmentosa 10 (OMIM:180105, 1/1)
- RAB28: Cone rod dystrophy (ORPHA:1872, frequent)
- TULP1: Retinitis pigmentosa (ORPHA:791, frequent); Leber congenital amaurosis 15 (OMIM:613843, 6/7)
- ARL2BP: Retinitis pigmentosa (ORPHA:791, frequent)
- WDR19 (WD repeat domain 19): asphyxiating thoracic dystrophy 5 (OMIM:614376, 1/1)
- TRNT1: retinitis pigmentosa and erythrocytic microcytosis (OMIM:616959, 2/3)
- MKS1: Bardet-Biedl syndrome 13 (OMIM:615990, 1/1)
- RDH12: Retinitis pigmentosa (ORPHA:791, frequent); Leber congenital amaurosis 13 (OMIM:612712)
- CFAP20: Retinitis pigmentosa (ORPHA:791, frequent); retinitis pigmentosa 107 (OMIM:621587, 1/1)
- CNGB3: Achromatopsia (ORPHA:49382, occasional)
- GUCA1A: Cone rod dystrophy (ORPHA:1872, frequent)
- RP1L1: Retinitis pigmentosa (ORPHA:791, frequent); retinitis pigmentosa 88 (OMIM:618826, 4/4)
- RNU6-1: Retinitis pigmentosa (ORPHA:791, frequent)
- RDH11: retinitis pigmentosa-juvenile cataract-short stature-intellectual disability syndrome (OMIM:616108, 3/3)
- HKDC1: Retinitis pigmentosa (ORPHA:791, frequent)
- FSCN2: Retinitis pigmentosa (ORPHA:791, frequent); retinitis pigmentosa 30 (OMIM:607921)
- GNAT2 (G protein subunit alpha transducin 2): Achromatopsia (ORPHA:49382, occasional)
- PROM1: Retinitis pigmentosa (ORPHA:791, frequent); retinitis pigmentosa 41 (OMIM:612095, 16/16); Cone rod dystrophy (ORPHA:1872, frequent)
- CABP4: Severe early-childhood-onset retinal dystrophy (ORPHA:364055, frequent)
- IDH3B (isocitrate dehydrogenase (NAD(+)) 3 non-catalytic subunit beta): Retinitis pigmentosa (ORPHA:791, frequent); retinitis pigmentosa 46 (OMIM:612572, 2/2)
- NRL: Retinitis pigmentosa (ORPHA:791, frequent); enhanced S-cone syndrome 2 (OMIM:621371, 2/2); retinitis pigmentosa 27 (OMIM:613750, 1/5)
- SCAPER: Retinitis pigmentosa (ORPHA:791, frequent); intellectual developmental disorder and retinitis pigmentosa; IDDRP (OMIM:618195, 4/4)
- RTTN: Microcephalic cortical malformations-short stature due to RTTN deficiency (ORPHA:468631, occasional)
- PRPH2: Retinitis pigmentosa (ORPHA:791, frequent); retinitis pigmentosa 7 (OMIM:608133); Severe early-childhood-onset retinal dystrophy (ORPHA:364055, frequent); 2 more
- CFAP410: Retinal Dystrophy with or without Macular Staphyloma (OMIM:617547, 3/3); Cone rod dystrophy (ORPHA:1872, frequent)
- FLVCR1: posterior column ataxia-retinitis pigmentosa syndrome (OMIM:609033)
- CACNA2D4: Cone rod dystrophy (ORPHA:1872, frequent)
- USP45: Leber congenital amaurosis 19 (OMIM:618513)
- EYS: Retinitis pigmentosa (ORPHA:791, frequent); retinitis pigmentosa 25 (OMIM:602772)
- RPGRIP1: Cone rod dystrophy (ORPHA:1872, frequent); cone-rod dystrophy 13 (OMIM:608194, 7/14); Leber congenital amaurosis 6 (OMIM:613826, 33/38)
- IMPG2: Retinitis pigmentosa (ORPHA:791, frequent); retinitis pigmentosa 56 (OMIM:613581, 11/12)
- RDH5: Retinitis punctata albescens (ORPHA:52427, frequent)
- RP9: Retinitis pigmentosa (ORPHA:791, frequent)
- ZNF408: Retinitis pigmentosa (ORPHA:791, frequent); retinitis pigmentosa 72 (OMIM:616469, 3/3)
- PRPF31: Retinitis pigmentosa (ORPHA:791, frequent)
- RPE65: Retinitis pigmentosa (ORPHA:791, frequent); Severe early-childhood-onset retinal dystrophy (ORPHA:364055, frequent); Leber congenital amaurosis 2 (OMIM:204100, 13/13); 1 more
- AHR (aryl hydrocarbon receptor): Retinitis pigmentosa (ORPHA:791, frequent)
- RPGR (retinitis pigmentosa GTPase regulator): Retinitis pigmentosa (ORPHA:791, frequent); Cone rod dystrophy (ORPHA:1872, frequent); Achromatopsia (ORPHA:49382, occasional)
- SAXO6 (stabilizer of axonemal microtubules 6): Retinitis pigmentosa (ORPHA:791, frequent)
- ROM1: Retinitis pigmentosa (ORPHA:791, frequent); retinitis pigmentosa 7 (OMIM:608133)
- FDXR: multiple mitochondrial dysfunctions syndrome 9B (OMIM:620887, 6/6)
- PDE6A: Retinitis pigmentosa (ORPHA:791, frequent); retinitis pigmentosa 43 (OMIM:613810, 4/4)
- AHI1: Retinitis pigmentosa (ORPHA:791, frequent)
- POC1B: Cone rod dystrophy (ORPHA:1872, frequent)
- FSD1L: Retinitis pigmentosa (ORPHA:791, frequent); Cone rod dystrophy (ORPHA:1872, frequent); Retinitis pigmentosa 109 (OMIM:621656, 4/6)
- RHO: Retinitis pigmentosa (ORPHA:791, frequent); retinitis pigmentosa 4 (OMIM:613731, 2/2); Retinitis punctata albescens (ORPHA:52427, frequent)
- SEMA4A: Retinitis pigmentosa (ORPHA:791, frequent); Cone rod dystrophy (ORPHA:1872, frequent); cone-rod dystrophy 10 (OMIM:610283)
- RNU6-8: Retinitis pigmentosa (ORPHA:791, frequent)
- GUCY2D: Cone rod dystrophy (ORPHA:1872, frequent); cone-rod dystrophy 6 (OMIM:601777, 1/6); Leber congenital amaurosis 1 (OMIM:204000, 2/6)
- CRX: Retinitis pigmentosa (ORPHA:791, frequent); Cone rod dystrophy (ORPHA:1872, frequent)
- KIZ: Retinitis pigmentosa (ORPHA:791, frequent)
- HLA-A: Birdshot chorioretinopathy (ORPHA:179, frequent)
- TTC8: Retinitis pigmentosa (ORPHA:791, frequent); retinitis pigmentosa 51 (OMIM:613464, 4/4)
- SLC7A14 (solute carrier family 7 member 14): Retinitis pigmentosa (ORPHA:791, frequent)
- SSBP1: optic atrophy 13 with retinal and foveal abnormalities (OMIM:165510)
- CNNM4: Jalili syndrome (OMIM:217080, 3/6)
- RP2: Retinitis pigmentosa (ORPHA:791, frequent)
- KLHL7 (kelch like family member 7): Retinitis pigmentosa (ORPHA:791, frequent)
- ALMS1: Severe early-childhood-onset retinal dystrophy (ORPHA:364055, frequent); Alstrom syndrome (OMIM:203800, 1/1)
- AIPL1: Cone rod dystrophy (ORPHA:1872, frequent); Leber congenital amaurosis 4 (OMIM:604393)
- RLBP1: Retinitis pigmentosa (ORPHA:791, frequent); Retinitis punctata albescens (ORPHA:52427, frequent)
- PRPF8: Retinitis pigmentosa (ORPHA:791, frequent); retinitis pigmentosa 13 (OMIM:600059)
- IFT172: Retinitis pigmentosa (ORPHA:791, frequent); retinitis pigmentosa 71 (OMIM:616394, 1/1)
- OFD1: Retinitis pigmentosa (ORPHA:791, frequent); retinitis pigmentosa 23 (OMIM:300424, 1/1)
- PDE6B: Retinitis pigmentosa (ORPHA:791, frequent); retinitis pigmentosa 40 (OMIM:613801, 7/7)
- PRPF3 (pre-mRNA processing factor 3): Retinitis pigmentosa (ORPHA:791, frequent)
- PDE6G: Retinitis pigmentosa (ORPHA:791, frequent); retinitis pigmentosa 57 (OMIM:613582)
- IDH3A: Retinitis pigmentosa (ORPHA:791, frequent); retinitis pigmentosa 90 (OMIM:619007, 5/7)
- ARHGEF18: Retinitis pigmentosa (ORPHA:791, frequent)
- RNU4-2: Retinitis pigmentosa (ORPHA:791, frequent)
- CLN3: retinitis pigmentosa 101 (OMIM:621548, 10/10)
- ATF6: Cone rod dystrophy (ORPHA:1872, frequent); Achromatopsia (ORPHA:49382, occasional)
- LCA5: Severe early-childhood-onset retinal dystrophy (ORPHA:364055, frequent)
- NR2E3: Retinitis pigmentosa (ORPHA:791, frequent)
- CFAP418 (cilia and flagella associated protein 418): Retinitis pigmentosa (ORPHA:791, frequent); Cone rod dystrophy (ORPHA:1872, frequent); cone-rod dystrophy 16 (OMIM:614500, 4/6)
- CC2D2A: Retinitis pigmentosa (ORPHA:791, frequent)
- BEST1: Retinitis pigmentosa (ORPHA:791, frequent); retinitis pigmentosa 50 (OMIM:613194)
- CNGA3: Cone rod dystrophy (ORPHA:1872, frequent); Achromatopsia (ORPHA:49382, occasional)
- TTLL5: Cone rod dystrophy (ORPHA:1872, frequent)
- ADAM9: Cone rod dystrophy (ORPHA:1872, frequent)
- RNU6-9: Retinitis pigmentosa (ORPHA:791, frequent)
- LRAT: Retinitis pigmentosa (ORPHA:791, frequent); Severe early-childhood-onset retinal dystrophy (ORPHA:364055, frequent)
- PITPNM3: Cone rod dystrophy (ORPHA:1872, frequent)
- KIAA1549: Retinitis pigmentosa (ORPHA:791, frequent); retinitis pigmentosa 86 (OMIM:618613, 3/3)
- CLCC1: retinitis pigmentosa 32 (OMIM:609913)
- REEP6: Retinitis pigmentosa (ORPHA:791, frequent); retinitis pigmentosa 77 (OMIM:617304, 5/5)
- PCARE: Retinitis pigmentosa (ORPHA:791, frequent); retinitis pigmentosa 54 (OMIM:613428)
- DRAM2: Cone rod dystrophy (ORPHA:1872, frequent)
- IFT88 (intraflagellar transport 88): Retinitis pigmentosa (ORPHA:791, frequent)
- PDE6H (phosphodiesterase 6H): Achromatopsia (ORPHA:49382, occasional)
- BBS9: Bardet-Biedl syndrome 9 (OMIM:615986, 1/1)
- CNGB1: Retinitis pigmentosa (ORPHA:791, frequent)
- CACNA1F: Cone rod dystrophy (ORPHA:1872, frequent)
- UNC119: Cone rod dystrophy (ORPHA:1872, frequent); cone-rod dystrophy 24 (OMIM:620342, 1/1)
- GGCX: Pseudoxanthoma elasticum-like skin manifestations with retinitis pigmentosa (ORPHA:436274, very frequent)
- HGSNAT: Retinitis pigmentosa (ORPHA:791, frequent)
- RIMS1: Cone rod dystrophy (ORPHA:1872, frequent)
- IMPG1: Retinitis pigmentosa (ORPHA:791, frequent)
- ARV1 (ARV1 fatty acid homeostasis modulator): developmental and epileptic encephalopathy, 38 (OMIM:617020, 1/1)
- RAX2 (retina and anterior neural fold homeobox 2): Cone rod dystrophy (ORPHA:1872, frequent); retinitis pigmentosa 95 (OMIM:620102, 6/6)
- NUS1 (NUS1 dehydrodolichyl diphosphate synthase subunit): congenital disorder of glycosylation, type Iaa (OMIM:617082, 1/1)
- RNU6-2: Retinitis pigmentosa (ORPHA:791, frequent)
- BBS1: Retinitis pigmentosa (ORPHA:791, frequent); Bardet-Biedl syndrome 1 (OMIM:209900, 4/4)
- CA4: Retinitis pigmentosa (ORPHA:791, frequent)
- OTX2: Severe early-childhood-onset retinal dystrophy (ORPHA:364055, frequent)
- PDE6C: Achromatopsia (ORPHA:49382, occasional)
- COL18A1: Knobloch syndrome 1 (OMIM:267750, 4/5)
- IFT43: Retinitis pigmentosa (ORPHA:791, frequent); retinitis pigmentosa 81 (OMIM:617871, 4/4)
- UBAP1L: Cone rod dystrophy (ORPHA:1872, frequent); Zeitz-Han retinal dystrophy (OMIM:621558, 8/8)
- DHX38: Retinitis pigmentosa (ORPHA:791, frequent); retinitis pigmentosa 84 (OMIM:618220, 1/1)
- SNRNP200: Retinitis pigmentosa (ORPHA:791, frequent); retinitis pigmentosa 33 (OMIM:610359)
- CCDC28B: Bardet-Biedl syndrome 1 (OMIM:209900, 4/4)
- DHDDS: Retinitis pigmentosa (ORPHA:791, frequent)
- MVK: mevalonic aciduria (OMIM:610377, 3/3)
- HARS1: Usher syndrome type 3B (OMIM:614504, 3/3)
- CLRN1 (clarin 1): Retinitis pigmentosa (ORPHA:791, frequent); retinitis pigmentosa 61 (OMIM:614180)
- CHM: choroideremia (OMIM:303100, 4/6)
- PRPF6: Retinitis pigmentosa (ORPHA:791, frequent); retinitis pigmentosa 60 (OMIM:613983, 1/1)
- NMNAT1: Cone rod dystrophy (ORPHA:1872, frequent); Leber congenital amaurosis 9 (OMIM:608553, 16/21); spondyloepiphyseal dysplasia, sensorineural hearing loss, impaired intellectual development, and leber congenital amaurosis (OMIM:619260, 2/4)
- MAK: Retinitis pigmentosa (ORPHA:791, frequent); retinitis pigmentosa 62 (OMIM:614181, 4/8)
- TOPORS: Retinitis pigmentosa (ORPHA:791, frequent); retinitis pigmentosa 31 (OMIM:609923)
- TBC1D32: retinitis pigmentosa 100 (OMIM:621280, 3/3)
- CNGA1: Retinitis pigmentosa (ORPHA:791, frequent); retinitis pigmentosa 49 (OMIM:613756, 7/7)
- ABCA4: Retinitis pigmentosa (ORPHA:791, frequent); Cone rod dystrophy (ORPHA:1872, frequent); retinitis pigmentosa 19 (OMIM:601718); 1 more
- AGBL5: Retinitis pigmentosa (ORPHA:791, frequent); retinitis pigmentosa 75 (OMIM:617023, 3/3)
- RGR: Retinitis pigmentosa (ORPHA:791, frequent); retinitis pigmentosa 44 (OMIM:613769)
- NEK2: Retinitis pigmentosa (ORPHA:791, frequent)
- GUCA1B (guanylate cyclase activator 1B): Retinitis pigmentosa (ORPHA:791, frequent)
- USH2A: Retinitis pigmentosa (ORPHA:791, frequent); retinitis pigmentosa 39 (OMIM:613809)
- ARL3: Retinitis pigmentosa (ORPHA:791, frequent); retinitis pigmentosa 83 (OMIM:618173)
- KCNJ13: Severe early-childhood-onset retinal dystrophy (ORPHA:364055, frequent)
- COQ8B: Retinitis pigmentosa (ORPHA:791, frequent)
- PRPF4: Retinitis pigmentosa (ORPHA:791, frequent); retinitis pigmentosa 70 (OMIM:615922, 4/5)
- TMEM216: Retinitis pigmentosa (ORPHA:791, frequent)
- POMGNT1: Retinitis pigmentosa (ORPHA:791, frequent)
- MFSD8: Cone rod dystrophy (ORPHA:1872, frequent)
- RBP3 (retinol binding protein 3): Retinitis pigmentosa (ORPHA:791, frequent)
- CRB1: Retinitis pigmentosa (ORPHA:791, frequent); retinitis pigmentosa 12 (OMIM:600105, 4/4)
- ERCC4: XFE progeroid syndrome (OMIM:610965, 1/1)
- BBS5: Bardet-Biedl syndrome 5 (OMIM:615983, 2/2)
- ZNF513: Retinitis pigmentosa (ORPHA:791, frequent); retinitis pigmentosa 58 (OMIM:613617, 4/4)
- IFT140: Retinitis pigmentosa (ORPHA:791, frequent); retinitis pigmentosa 80 (OMIM:617781, 3/8); short-rib thoracic dysplasia 9 with or without polydactyly (OMIM:266920, 1/11)
- SPATA7: Retinitis pigmentosa (ORPHA:791, frequent); Severe early-childhood-onset retinal dystrophy (ORPHA:364055, frequent)
- CERKL: Retinitis pigmentosa (ORPHA:791, frequent); retinitis pigmentosa 26 (OMIM:608380)
- TLCD3B: Cone rod dystrophy (ORPHA:1872, frequent); cone-rod dystrophy 22 (OMIM:619531, 1/4)
- RP1: Retinitis pigmentosa (ORPHA:791, frequent); retinitis pigmentosa 1 (OMIM:180100, 10/10)
- OPN1LW: Cone rod dystrophy (ORPHA:1872, frequent)
- FAM161A: Retinitis pigmentosa (ORPHA:791, frequent)
- OPN1MW: Cone rod dystrophy (ORPHA:1872, frequent)
- ARL6: Retinitis pigmentosa (ORPHA:791, frequent); Bardet-Biedl syndrome 1 (OMIM:209900, 4/4)
- SAG: Retinitis pigmentosa (ORPHA:791, frequent)
- FGF12: developmental and epileptic encephalopathy, 47 (OMIM:617166, 1/2)
- MERTK: Retinitis pigmentosa (ORPHA:791, frequent)
- HK1: retinitis pigmentosa 79 (OMIM:617460)

Genes in whose patients this phenotype was looked for and not seen (1):
- SLC24A1 (solute carrier family 24 member 1): congenital stationary night blindness 1D (OMIM:613830, 0/4)
